microRNA set: EXOG
Species: Homo sapiens
Database: miEAA, miRTarBase mature

microRNAs (15):
- hsa-miR-4722-3p
- hsa-miR-6749-3p
- hsa-miR-4755-3p
- hsa-miR-642b-3p
- hsa-miR-6727-3p
- hsa-miR-654-3p
- hsa-miR-3155b
- hsa-miR-642a-3p
- hsa-miR-3157-5p
- hsa-miR-484
- hsa-miR-5006-5p
- hsa-miR-3155a
- hsa-miR-205-3p
- hsa-miR-425-5p
- hsa-miR-2116-3p
